Organism: Mus musculus
Source: Enrichr library MGI Mammalian Phenotype Level 4 2024
Set type: genes associated with a phenotype
Resource: http://www.informatics.jax.org/

Genes (117):
Abcb4 Abcc2 Abcc4 Abcd3 Acadm Acss1 Ager Agrp Agt Agtr1a Agtrap Ahsg Alpl Apoc2 Apoh Ar Arg1 Arhgdia Bbs4 Bco2 Bloc1s6 Brd2 C3 Cav1 Cfh
Cidec Clmp Comt Crh Cwc27 Cyp27b1 CYP2B6 Cyp2e1 Edn2 Lbp Ethe1 Fgf21 G6pc1 Ghr Gmppa Gnas Gpx3 Grhpr Hadha Hgd Ido1 Inpp5k Insm2 Itgam Kiss1r
Kitl Lmna Lrp4 Mboat4 Mep1a Mep1b Mgat4a Mmut Mocs2 Mthfr Ndufs4 Nos2 Nos3 Npr3 Nr1h4 Nr2c2 Oma1 Opa3 Otc Pank1 Pdk4 Phex Phyh Pik3c2a Plin1
Plpp1 Pmm2 Pth1r Rdx REN Rhag Rnase1 Ror2 Ror1 Rrm2b Sbsn Scgb1a1 Selenbp1 Selp Slc12a1 Slc14a1 Slc17a3 Slc22a12 Slc23a1 Slc25a4 Slc26a6 Slc2a8 Slc4a1 Slc4a4 Slc4a5 Slc5a2
SLCO1A2 Snx10 Sod2 Stk39 Sult1a1 SULT1D1P Taok2 Ttr Txnip Umod Upp1 Vav3 Vdr Wfs1 Wnk4 Zbtb20

Gene set: Abnormal Blood Homeostasis MP:0009642
